Organism: Schizosaccharomyces pombe
Source: Gene Ontology annotations
Aspect: molecular function
Evidence codes: IEA electronic annotation

Genes annotated directly (1):
- ufd1 (Hrd1 ubiquitin ligase complex subunit Ufd1): enables, IEA

Further genes annotated to more specific terms (26):
mud1, SPOM_SPAC16E8.13, sst4, ubx3, rhp23, bub3, dsc2, gga21, vps36, sst2, rae1, vps901, rqt3, gga22, bun107, dsc5, cue1, ucp6, vps28, SPOM_SPBC16E9.02C, def1, shd1, hse1, clr4, lsb5,
ubx2

GO term: ubiquitin-like protein binding
Binding to a small conjugating protein such as ubiquitin or a ubiquitin-like protein.
Identifier: GO:0032182
Synonyms: small conjugating protein binding
Parent terms: is a protein binding
Child terms with annotated genes: SUMO binding (1); ubiquitin binding (26)
